microRNA set: GO0048386 positive regulation of retinoic acid receptor signaling pathway
Species: Homo sapiens
Database: miEAA, miRWalk GO mature

microRNAs (19):
hsa-miR-130a-3p, hsa-miR-181a-5p, hsa-miR-181b-5p, hsa-miR-18a-5p, hsa-miR-18b-5p, hsa-miR-193b-3p, hsa-miR-19a-3p, hsa-miR-19b-3p, hsa-miR-206, hsa-miR-20b-5p, hsa-miR-22-3p, hsa-miR-221-3p, hsa-miR-222-3p, hsa-miR-26a-5p, hsa-miR-29b-3p, hsa-miR-302c-3p, hsa-miR-331-3p, hsa-miR-335-5p, hsa-miR-484
